Disease: psoriatic arthritis
Species: Danio rerio
Database: Alliance of Genome Resources disease annotations
Description: An arthritis that is characterized by joint inflammation that usually occurs in combination with psoriasis.
Identifier: DOID:9008
Synonyms: arthritic psoriasis; arthritis psoriatica; arthropathic psoriasis; Psoriasis Arthropathica; psoriatic arthropathy
Parent terms: is a autoimmune disease of skin and connective tissue; is a spondyloarthropathy; is a primary immunodeficiency disease; is a arthritis; is a psoriasis
Evidence codes: IEA electronic annotation

Associated genes (18):
- il17a/f1 (interleukin 17a/f1): implicated via orthology, IEA based on IL17A (Hsa)
- il17a/f3 (interleukin 17a/f3): implicated via orthology, IEA based on IL17A (Hsa)
- irak1 (interleukin 1 receptor associated kinase 1): implicated via orthology, IEA based on IRAK1 (Hsa)
- ccr2 (C-C motif chemokine receptor 2): implicated via orthology, IEA based on CCR2 (Hsa)
- lta (lymphotoxin alpha (TNF superfamily, member 1)): marker via orthology, IEA based on LTA (Hsa) | implicated via orthology, IEA based on LTA (Hsa)
- pecam1a (platelet and endothelial cell adhesion molecule 1a): implicated via orthology, IEA based on PECAM1 (Hsa)
- tnfb (tumor necrosis factor b (TNF superfamily, member 2)): implicated via orthology, IEA based on LTA (Hsa), TNF (Hsa) | marker via orthology, IEA based on LTA (Hsa)
- ccl35.1 (chemokine (C-C motif) ligand 35, duplicate 1): marker via orthology, IEA based on CCL4 (Hsa)
- cyp1a (cytochrome P450, family 1, subfamily A): implicated via orthology, IEA based on CYP1A1 (Hsa)
- il13 (interleukin 13): implicated via orthology, IEA based on IL13 (Hsa)
- ccr11.1 (chemokine (C-C motif) receptor 11.1): implicated via orthology, IEA based on CCR2 (Hsa)
- tnfa (tumor necrosis factor a (TNF superfamily, member 2)): implicated via orthology, IEA based on LTA (Hsa), TNF (Hsa) | marker via orthology, IEA based on LTA (Hsa)
- ccl35.2 (chemokine (C-C motif) ligand 35, duplicate 2): marker via orthology, IEA based on CCL4 (Hsa)
- stat4 (signal transducer and activator of transcription 4): implicated via orthology, IEA based on STAT4 (Hsa)
- mmp30 (matrix metallopeptidase 30): marker via orthology, IEA based on MMP3 (Hsa)
- pecam1b (platelet and endothelial cell adhesion molecule 1b): implicated via orthology, IEA based on PECAM1 (Hsa)
- ptpn22 (protein tyrosine phosphatase non-receptor type 22): implicated via orthology, IEA based on PTPN22 (Hsa)
- stat3 (signal transducer and activator of transcription 3 (acute-phase response factor)): implicated via orthology, IEA based on STAT3 (Hsa)
